Cell type: Fbl_29, allen brain
Species: Homo sapiens
Database: Human Reference Atlas ASCT+B tables
Located in: brain
Organ: allen brain
References: Siletti, Kimberly et al. 2022. "Transcriptomic diversity of cell types across the adult human brain." bioRxiv. https://doi.org/10.1101/2022.10.12.511898; https://doi.org/10.1101/2022.10.12.511898

Gene markers (3):
BMPR1B, SLC2A1, EBF2
